Relations of Homo sapiens HTR1A in curated interaction databases, through Pathway Commons

HTR1A interacts with CEBPB (BioGRID) [PMID 35199941]; CFTR (BioGRID) [PMID 17110338]; CORO1C (BioGRID) [PMID 35199941]; CREB1 (BioGRID) [PMID 35199941]; EEF1A1 (BioGRID) [PMID 35199941]; EIF3F (BioGRID) [PMID 35199941]; EIF3G (BioGRID) [PMID 35199941]; FGFR1 (IntAct/BioGRID) [PMID 22035699, 25485703]; GABBR2 (BIND/HPRD) [PMID 11854302]; GALR1 (IntAct) [PMID 20171159, 26365466]; GNAI3 (HPRD) [PMID 8218170]; GPR26 (BIND/BioGRID/HPRD) [PMID 11854302]; GPR39 (IntAct) [PMID 26365466]; HNRNPA1L2 (BioGRID) [PMID 35199941]; HNRNPD (BioGRID) [PMID 35199941]; HNRNPH3 (BioGRID) [PMID 35199941]; HOXD8 (IntAct) [PMID 12519790]; HTR1B (BIND/IntAct/HPRD) [PMID 11854302, 22035699]; HTR1D (BIND/BioGRID/HPRD) [PMID 11854302]; HTR2A (IntAct) [PMID 28920103]; JUN (BioGRID) [PMID 35199941]; MFGE8 (BioGRID) [PMID 35199941]; PAWR (BioGRID) [PMID 35199941]; PLAUR (BioGRID) [PMID 35199941]; PPP1CC (BioGRID) [PMID 35199941].
HTR1A interacts with PSMD7 (BioGRID) [PMID 35199941]; RHOA (BioGRID) [PMID 17142836]; RPLP0 (BioGRID) [PMID 35199941]; S1PR1 (BIND/BioGRID/HPRD) [PMID 11854302]; S1PR3 (BIND/BioGRID/HPRD) [PMID 11854302]; SARNP (IntAct/BioGRID) [PMID 30021884]; SEC13 (BioGRID) [PMID 35199941]; SNCA (BioGRID) [PMID 20664530]; TGFBR2 (BioGRID) [PMID 35199941]; TRIM21 (BioGRID) [PMID 35199941]; WDR77 (BioGRID) [PMID 35199941].
HTR1A is in a complex with GABBR2 (CORUM) [PMID 11854302]; GPR26 (CORUM) [PMID 11854302]; HTR1B (CORUM) [PMID 11854302]; HTR1D (CORUM) [PMID 11854302]; S1PR1 (CORUM) [PMID 11854302]; S1PR3 (CORUM) [PMID 11854302].